germ cell compartment morphology variant WBPhenotype:0001969
Caenorhabditis elegans, WormEnrichr library RNAi Phenotypes WormBase 2018

Set type: genes associated with a phenotype

Genes (303):
aars-2, aco-2, acs-1, adr-1, agef-1, algn-2, aos-1, asb-1, atad-3, atp-1, atp-3, atp-4, bath-44, bcas-2, bud-31, C01B9.1, C02F5.12, C05C8.7, C14C11.4, C36A4.4, C37C3.2, C49A9.9, C56A3.8, cap-1, cars-1,
ccf-1, ccm-3, cct-1, cct-2, cct-4, cct-5, cct-6, cct-7, cct-8, cdc-25.1, cdc-26, cdk-1, chc-1, clec-207, clec-208, cmd-1, cogc-2, cogc-4, copb-2, cwf-19L2, cyb-1, cyb-2.1, cyb-2.2, cyb-3, cyc-2.1,
D2005.1, dad-1, dhc-1, dhc-3, dlc-1, dyn-1, E02H9.3, ect-2, eef-1G, eef-2, egg-4, egg-5, egl-45, eif-1, eif-2Bdelta, eif-2beta, eif-2gamma, eif-3.B, eif-3.D, eif-3.E, emc-2, erfa-3, erm-1, etr-1, exos-9,
F01G10.9, F15D3.4, F21D12.2, F21D5.7, F22G12.3, F23H11.2, F29C6.1, F29G6.1, F32D8.13, F32D8.5, F38A1.8, F46A8.3, F46A8.4, F49F1.10, F49F1.11, F49F1.18, F59C6.12, fars-1, fbxa-215, fkh-6, fos-1, gars-1, gck-1, gfat-1, gfat-2,
gld-1, gna-2, hmg-3, hsp-1, hsp-4, hst-1, ifet-1, iff-1, ify-1, ima-3, ints-4, inx-14, inx-8, inx-9, itr-1, kars-1, kdp-1, kin-19, lam-1, lam-2, let-526, let-70, let-754, let-765, let-767,
lgc-46, lpd-7, mam-4, mcm-6, mdt-17, mdt-19, mfsd-13.2, mig-22, mog-7, mua-3, nars-1, ndub-10, nhr-23, nhr-25, nmy-2, noca-1, nol-56, npp-10, npp-7, nspb-1, nspb-2, nspb-3, nspb-4, nspb-5, nssp-34,
nud-1, oma-1, ostd-1, paa-1, pab-1, pap-1, pas-3, pas-4, pas-5, pas-6, pbs-1, pbs-2, pbs-3, pbs-4, pbs-5, pbs-6, pbs-7, pcf-11, pdha-1, perm-2, perm-4, perm-5, pes-8, pgm-3, pigb-1,
pnk-1, pop-1, pqn-80, puf-11, puf-3, R09E10.6, R186.3, R186.8, rab-5, ran-1, ran-2, ran-3, rars-1, rbx-1, rga-3, rhgf-3, rho-1, ribo-1, rig-6, rmd-1, rme-8, rnp-4, rnr-1, rnr-2, rpb-11,
rpc-2, rpc-25, rpl-10L, rpl-11.1, rpl-11.2, rpl-14, rpl-18A, rpl-19, rpl-21, rpl-22, rpl-23, rpl-23A.2, rpl-24, rpl-3, rpl-30, rpl-35, rpl-36A, rpl-4, rpl-5, rpl-6, rpl-7, rpl-7A, rpl-8, rpl-9, rplp-0,
rpn-1, rpn-2, rpn-3, rpn-6.1, rpn-7, rps-10, rps-17, rps-24, rps-26, rps-29, rps-5, rps-6, rps-7, rpsa-1, rpt-1, rpt-3, rpt-4, rpt-5, sar-1, sec-12, sec-23, sec-24.2, sec-61.A, sly-1, sna-3,
snfc-5, snr-1, snr-4, snr-6, snx-14, spcs-1, spg-7, spin-2, spk-1, sptf-3, sqst-5, srpa-68, srz-23, stt-3, syx-18, syx-4, T02H6.11, T07A9.14, tads-1, tag-335, tat-5, tba-1, tba-2, tba-4, tbg-1,
tbx-33, timm-23, tkr-3, tln-1, tpxl-1, txdc-9, uba-1, ubq-1, unc-32, use-1, utp-14, vab-15, vha-1, vha-12, vha-16, vha-17, vha-2, vtip-1, Y41E3.1, Y51H7C.41, Y54G2A.15, Y54H5A.2, Y57E12AL.6, Y57G7A.5, Y73B3A.18,
ZC247.1, ZC434.4, zmp-2
